Relations of Homo sapiens MC5R in curated interaction databases, through Pathway Commons

MC5R interacts with AGRP (HPRD) [PMID 9892020]; ASIP (HPRD) [PMID 9058374]; MRAP (IntAct/DIP) [PMID 19329486]; MRAP2 (IntAct/DIP) [PMID 19329486]; POMC (BioGRID/HPRD) [PMID 9058374, 11606131].